GO term: L-glutamine, sodium:proton antiporter activity
Species: Homo sapiens
Database: Gene Ontology annotations
Description: Enables the transfer of a solute or solutes from one side of a membrane to the other according to the reaction: H+(in) + L-glutamine(out) + Na+(out) = H+(out) + L-glutamine(in) + Na+(in).
Identifier: GO:0140830
Parent terms: is a L-glutamine transmembrane transporter activity; is a sodium:proton antiporter activity; is a amino acid:monoatomic cation antiporter activity
Aspect: molecular function
Evidence codes: EXP inferred from experiment; IEA electronic annotation; ISS sequence or structural similarity

Genes annotated directly (2):
- SLC38A5 (solute carrier family 38 member 5): enables, ISS; IEA
- SLC38A3 (solute carrier family 38 member 3): enables, EXP PMID:10823827; ISS; IEA
